# hsa05212 Pancreatic cancer

Organism: Homo sapiens
Source: miEAA, miRWalk Pathways mature

microRNAs (211):
hsa-let-7a-5p, hsa-let-7b, hsa-let-7b-5p, hsa-let-7c, hsa-let-7c-5p, hsa-let-7d-5p, hsa-let-7e-5p, hsa-let-7f-5p, hsa-let-7g-5p, hsa-miR-1-3p, hsa-miR-100-5p, hsa-miR-101-3p, hsa-miR-103a-3p, hsa-miR-106a-5p, hsa-miR-106b-5p, hsa-miR-107, hsa-miR-10a-5p, hsa-miR-10b-5p, hsa-miR-122-5p, hsa-miR-124-3p, hsa-miR-1245a, hsa-miR-125a-5p, hsa-miR-125b-5p, hsa-miR-126-3p, hsa-miR-128-3p,
hsa-miR-1285-3p, hsa-miR-129-5p, hsa-miR-1296-5p, hsa-miR-1303, hsa-miR-130a-3p, hsa-miR-130b-3p, hsa-miR-132-3p, hsa-miR-133a-3p, hsa-miR-133b, hsa-miR-134-5p, hsa-miR-137-3p, hsa-miR-140-3p, hsa-miR-140-5p, hsa-miR-141-3p, hsa-miR-142-3p, hsa-miR-143-3p, hsa-miR-145-5p, hsa-miR-146a-5p, hsa-miR-146b-5p, hsa-miR-147a, hsa-miR-148b-3p, hsa-miR-149-3p, hsa-miR-149-5p, hsa-miR-150-5p, hsa-miR-151a-3p,
hsa-miR-152-3p, hsa-miR-155-5p, hsa-miR-15a-5p, hsa-miR-15b-5p, hsa-miR-16-1-3p, hsa-miR-16-5p, hsa-miR-17-5p, hsa-miR-181a-5p, hsa-miR-181b-5p, hsa-miR-181c-5p, hsa-miR-182-5p, hsa-miR-183-5p, hsa-miR-184, hsa-miR-185-5p, hsa-miR-186-5p, hsa-miR-18a-3p, hsa-miR-18a-5p, hsa-miR-191-5p, hsa-miR-1914-5p, hsa-miR-192-5p, hsa-miR-193b-3p, hsa-miR-194-5p, hsa-miR-195-5p, hsa-miR-196a-5p, hsa-miR-197-3p,
hsa-miR-199a-3p, hsa-miR-199a-5p, hsa-miR-199b-5p, hsa-miR-19a-3p, hsa-miR-19b-1-5p, hsa-miR-19b-3p, hsa-miR-200a-3p, hsa-miR-200b-3p, hsa-miR-200c-3p, hsa-miR-203a-3p, hsa-miR-204-5p, hsa-miR-205-5p, hsa-miR-20a-5p, hsa-miR-20b-5p, hsa-miR-21-5p, hsa-miR-210-3p, hsa-miR-212-3p, hsa-miR-214-3p, hsa-miR-215-5p, hsa-miR-216a-5p, hsa-miR-217-5p, hsa-miR-218-5p, hsa-miR-22-3p, hsa-miR-221-3p, hsa-miR-222-3p,
hsa-miR-223-3p, hsa-miR-224-5p, hsa-miR-23b-3p, hsa-miR-24-3p, hsa-miR-25-3p, hsa-miR-26a-5p, hsa-miR-26b-5p, hsa-miR-27a-3p, hsa-miR-27b-3p, hsa-miR-28-5p, hsa-miR-296-3p, hsa-miR-296-5p, hsa-miR-29a-3p, hsa-miR-29b-3p, hsa-miR-29c-3p, hsa-miR-301a-3p, hsa-miR-301b-3p, hsa-miR-302a-3p, hsa-miR-302b-3p, hsa-miR-302c-3p, hsa-miR-302d-3p, hsa-miR-30a-3p, hsa-miR-30a-5p, hsa-miR-30c-2-3p, hsa-miR-30c-5p,
hsa-miR-30d-5p, hsa-miR-30e-5p, hsa-miR-32-5p, hsa-miR-320a-3p, hsa-miR-320b, hsa-miR-324-5p, hsa-miR-326, hsa-miR-330-3p, hsa-miR-330-5p, hsa-miR-331-3p, hsa-miR-335-5p, hsa-miR-337-3p, hsa-miR-338-3p, hsa-miR-33a-5p, hsa-miR-346, hsa-miR-34a-5p, hsa-miR-34b-3p, hsa-miR-34b-5p, hsa-miR-34c-5p, hsa-miR-361-5p, hsa-miR-362-3p, hsa-miR-365a-3p, hsa-miR-372-3p, hsa-miR-373-3p, hsa-miR-374b-5p,
hsa-miR-375-3p, hsa-miR-376a-3p, hsa-miR-376a-5p, hsa-miR-376b-3p, hsa-miR-376c-3p, hsa-miR-378a-3p, hsa-miR-378a-5p, hsa-miR-380-5p, hsa-miR-383-5p, hsa-miR-412-3p, hsa-miR-421, hsa-miR-423-3p, hsa-miR-423-5p, hsa-miR-424-5p, hsa-miR-425-5p, hsa-miR-449a, hsa-miR-449b-5p, hsa-miR-451a, hsa-miR-454-3p, hsa-miR-455-3p, hsa-miR-483-3p, hsa-miR-483-5p, hsa-miR-484, hsa-miR-485-5p, hsa-mir-491,
hsa-miR-491-5p, hsa-miR-497-5p, hsa-miR-503-5p, hsa-miR-504-5p, hsa-miR-519d-3p, hsa-miR-520b-3p, hsa-miR-520g-3p, hsa-miR-520h, hsa-miR-542-5p, hsa-miR-548d-3p, hsa-miR-559, hsa-miR-590-5p, hsa-miR-605-5p, hsa-miR-608, hsa-miR-612, hsa-miR-615-3p, hsa-miR-622, hsa-miR-633, hsa-miR-652-3p, hsa-miR-675-5p, hsa-miR-7-5p, hsa-miR-708-5p, hsa-miR-744-5p, hsa-miR-766-3p, hsa-miR-769-5p,
hsa-miR-877-3p, hsa-miR-877-5p, hsa-miR-9-5p, hsa-miR-92a-1-5p, hsa-miR-92a-3p, hsa-miR-92b-3p, hsa-miR-93-3p, hsa-miR-93-5p, hsa-miR-96-5p, hsa-miR-98-5p, hsa-miR-99a-5p
